negative regulation of transport
Mus musculus, Gene Ontology annotations

Any process that stops, prevents, or reduces the frequency, rate or extent of the directed movement of substances (such as macromolecules, small molecules, ions) into, out of or within a cell, or between cells, by means of some agent such as a transporter or pore.

Identifier: GO:0051051
Synonyms: down regulation of transport; down-regulation of transport; downregulation of transport
Parent terms: is a negative regulation of biological process; is a regulation of transport
Regulates: negatively regulates transport
Child terms with annotated genes: negative regulation of vesicle fusion (7); negative regulation of nucleobase-containing compound transport (5); negative regulation of lipid transport (38); negative regulation of intracellular transport (57); negative regulation of transporter activity (39); negative regulation of organic acid transport (30); negative regulation of transmembrane transport (141); negative regulation of monoatomic ion transport (144); negative regulation of endocytosis (75); negative regulation of secretion (230); negative regulation of protein transport (151); negative regulation of neurotransmitter transport (16); negative regulation of norepinephrine uptake (1); negative regulation of amine transport (41); negative regulation of transport across blood-brain barrier (1); negative regulation of synaptic vesicle transport (1); negative regulation of synaptic vesicle recycling (3); negative regulation of intralumenal vesicle formation (1); negative regulation of sodium-dependent phosphate transport (1); negative regulation of synaptic vesicle clustering (1)
Aspect: biological process
Further genes annotated only to more specific terms: 524
Evidence codes: IBA biological aspect of ancestor; IEA electronic annotation; ISO sequence orthology

Genes annotated directly (7):
- Yrdc (yrdC domain containing (E.coli)): acts upstream of or within, ISO PMID:16024787
- Lep (leptin): involved in, IEA
- Cdk5 (cyclin dependent kinase 5): involved in, IEA
- Trat1 (T cell receptor associated transmembrane adaptor 1): acts upstream of or within, ISO PMID:11390434
- Stxbp3 (syntaxin binding protein 3): involved in, IEA
- Arl6ip5 (ADP-ribosylation factor-like 6 interacting protein 5): involved in, IBA; ISO
- Ddi2 (DNA-damage inducible protein 2): acts upstream of or within, ISO PMID:16024787
